Organism: Homo sapiens
Source: Enrichr library Orphanet Augmented 2021
Set type: genes associated with a disease
Resource: http://www.orphadata.org/

Genes (101):
AFG2A, AGO3, AHI1, ALG14, ALG9, ANKRD17, ANKRD26, ANKRD36, ASB3, ASCC1, BMPR1A, BMS1P1, BMS1P2, C17orf75, CCDC171, CCDC90B, CDC27, CEP57, CEP57L1, CEP97, CLASP2, CLCC1, CMSS1, CPLANE1, CSPG4P12,
DDHD2, DOCK7, EMC1, FBXL2, FBXO22, FER, FTO, GCFC2, GPR137C, HACD3, HACE1, HBS1L, ICE2, INTU, IPO9, KLHL7, L2HGDH, LCLAT1, LNPK, MATR3, MCFD2, METTL2B, METTL8, MMS22L, MRPL42,
MTPAP, MTR, MTRFR, MYO9A, NAA25, NBPF1, NDUFAF5, NDUFS1, NEDD4, NHLRC2, NOPCHAP1, NUBPL, ORC4, PAAF1, PCNX4, POFUT3, POLR3A, PTBP2, PTCD2, PUS7L, RBM28, RPAP2, RPGRIP1L, RUFY2, SCAI,
SHPRH, SPATA7, SPATS2, STXBP4, SUGT1, TBC1D32, TBCK, TIGD1, TMEM67, TOR1AIP2, TSEN2, TTC3, TUBGCP5, UGGT2, VEZT, ZBTB8A, ZC3H14, ZNF268, ZNF37A, ZNF451, ZNF519, ZNF527, ZNF621, ZNF891, ZRANB3,
ZZZ3

Gene list: ALG9-CDG ORPHA:79328
